Organism: Sus scrofa
Source: Gene Ontology annotations
Aspect: cellular component
Further genes annotated only to more specific terms: 11400
Evidence codes: IEA electronic annotation

Genes annotated directly (1):
- MARCKS (myristoylated alanine rich protein kinase C substrate): is active in, IEA

Genes annotated directly: located in, IEA (41):
- PALS2 (protein associated with LIN7 2, MAGUK p55 family member)
- CYLD (CYLD lysine 63 deubiquitinase)
- BSN (bassoon presynaptic cytomatrix protein)
- DRC8 (dynein regulatory complex subunit 8)
- OSBPL3 (oxysterol binding protein like 3)
- MPP2 (MAGUK p55 scaffold protein 2)
- ERBB4 (erb-b2 receptor tyrosine kinase 4)
- HSPA4 (heat shock protein family A (Hsp70) member 4)
- CAMK2B (calcium/calmodulin dependent protein kinase II beta)
- PITPNC1 (phosphatidylinositol transfer protein cytoplasmic 1)
- CAMK2D (calcium/calmodulin dependent protein kinase II delta)
- GRIN3A (glutamate ionotropic receptor NMDA type subunit 3A)
- CAMK2A (calcium/calmodulin dependent protein kinase II alpha)
- SPTBN5 (spectrin beta, non-erythrocytic 5)
- NGFR (nerve growth factor receptor)
- CACNG3 (calcium voltage-gated channel auxiliary subunit gamma 3)
- DAPK1 (death associated protein kinase 1)
- ELANE (elastase, neutrophil expressed)
- SYNCRIP (synaptotagmin binding cytoplasmic RNA interacting protein)
- INPP4A (inositol polyphosphate-4-phosphatase type I A)
- A0A8W4FN58
- RPS6KC1 (ribosomal protein S6 kinase C1)
- GRIN2C (glutamate ionotropic receptor NMDA type subunit 2C)
- CAMK2G (calcium/calmodulin dependent protein kinase II gamma)
- SYNPO2L (synaptopodin 2 like)
- ANK3 (ankyrin 3)
- PRTN3 (proteinase 3)
- OSBPL7 (oxysterol binding protein like 7)
- OSBPL6 (oxysterol binding protein like 6)
- DGCR8 (DGCR8 microprocessor complex subunit)
- SYNPO (synaptopodin)
- HNRNPR (heterogeneous nuclear ribonucleoprotein R)
- A0A287BRA2
- DCDC2C (doublecortin domain containing 2C)
- DROSHA (drosha ribonuclease III)
- DCDC2B (doublecortin domain containing 2B)
- OSBPL5 (oxysterol binding protein like 5)
- CTNND2 (catenin delta 2)
- FBXO45 (F-box protein 45)
- CACNG2 (calcium voltage-gated channel auxiliary subunit gamma 2)
- PKP4 (plakophilin 4)

GO term: organelle
Organized structure of distinctive morphology and function. Includes the nucleus, mitochondria, plastids, vacuoles, vesicles, ribosomes and the cytoskeleton, and prokaryotic structures such as anammoxosomes and pirellulosomes. Excludes the plasma membrane.
Identifier: GO:0043226
Parent terms: is a cellular anatomical structure
Child terms with annotated genes: organellar ribosome (68); membrane-bounded organelle (10266); membraneless organelle (4223); intracellular organelle (11148); extracellular organelle (79); organelle lumen (3374); organelle membrane contact site (51); kinocilium (8); postsynaptic specialization (232)
